Organism: Homo sapiens
Source: Harmonizome dataset DisGeNET Gene-Phenotype Associations
Set type: phenotype
Association: gene-phenotype associations curated from genetic association studies
Measurement: genetic association by data aggregation from genome-wide association and other genetic association studies

Genes (10):
- FMR1 (fragile X messenger ribonucleoprotein 1)
- EFTUD2 (elongation factor Tu GTP binding domain containing 2)
- ALDH5A1 (aldehyde dehydrogenase 5 family member A1)
- CLOCK (clock circadian regulator)
- AFF2 (ALF transcription elongation factor 2)
- ATXN7L1 (ataxin 7 like 1)
- TCF4 (transcription factor 4)
- ADCK1 (aarF domain containing kinase 1)
- PDE1C (phosphodiesterase 1C)
- CDKL5 (cyclin dependent kinase like 5)

Gene list: Developmentally Delayed
Link: https://www.disgenet.org/browser/0/1/0/C0743101
